Organism: Homo sapiens
Source: Human Protein Atlas

Genes (2023):
RAN MDFIC JMJD6 ELMOD2 TMEM94 GSTA2 KDM4B HTR2B CHTF8 GPR135 CFAP418 PMS2 PCDHGB7 ZNF468 MAT2B AFF1 BRD3 GMPPB PKN2 HOXA7 RB1CC1 UNC119B ZXDB ZNF148 EIF5
SCAF8 BLTP1 ATF7IP XRN2 PLCL2 UBE2G1 TRUB1 PVR ACTR3 ANXA7 TIMM23 RTN4IP1 DNAJA3 CAMK1 FARP1 ABHD10 HACL2 ZFAT CC2D2A FGFRL1 TNPO1 AGPS NOP14 TMEM230 GFM1
MRPL12 TSPAN12 LIG3 SMAD2 JAM2 RMND5A NPC1 CDC40 RBBP7 HLTF WDR44 PSMD5 TNFSF10 TAFA4 ARHGAP18 HHAT FBXO30 SKIC3 DNAJA1 WNK1 SERINC1 LAPTM4A DCAF11 WNK3 GLUD1
MT1G NR5A1 DENND4A ATP5F1C CYB5D2 KPNA3 HMGCL CTHRC1 TMEM138 DCUN1D1 LRRN4CL DCAKD EIF4A1 MCEE TMEM25 TOMM40 GLO1 FZR1 PCBP2 NAA30 MLIP CHRNA4 EXOC6B FAM117B GPATCH11
SNX4 ACP3 KCNN2 ACO1 ETFBKMT FBXL3 PDE8A TGOLN2 ATE1 DAZAP2 TMEM59 NDUFB5 LHPP RAB9A DYNLL2 PLP2 CFAP221 VPS26C MVK CHAMP1 ZNF432 SRPK2 ATOSA RHOBTB1 PSMC4
SMARCA1 DOCK8 NSDHL ERGIC3 ODAD2 CREB3 TRIP11 MINPP1 PAM IMMT PLXDC2 RAB21 MTCH1 TSG101 MIMS2 TRUB2 NEFH RUNDC3B SQLE PAPSS2 PCMTD1 TCEA3 MPV17L2 ARHGEF28 CFAP20DC
NFKB1 GLRX CSTF2T CTSA PNPLA4 ACAD8 APPL1 MIPEP NCKAP1 SEPHS2 ARMCX3 SMARCA5 ATP23 FRMD5 MANSC1 LSS PYCR2 SYPL1 GPSM2 RABL3 AFG3L2 KMT2C IDH1 UBE2S VSNL1
DHCR24 PFDN6 TLR3 USP27X EDA RFC3 ACAD10 SUGT1 PCDHGB6 RAD51AP2 SGSM3 DOLK SUMF2 ABCD3 FTCDNL1 ATRX ZFYVE9 ATRAID EIF4EBP2 CNPPD1 ZNF429 ETV1 PCNX1 CROT ATRN
REPS2 ATG5 PRKRA DPY30 DCC CDS1 LONP1 MAOA DRAM2 VWA5A SCRN3 GLUD2 PDCD6 NUP37 TMEM135 ANO6 NBAS MRPS28 ZNF136 MRPL30 SLC26A1 RMDN1 SLU7 CMTM6 SIMC1
SCAMP2 EIF2AK4 TMEM87A ANTXR2 WDR12 GLE1 VEZF1 MSRA CD83 IREB2 ALG1 PIGB UBXN7 RAB8A XPO7 PHF10 RHBDD2 CLTB SCAP ADIPOR2 ALDH6A1 TXN2 WASHC4 ITGAV CERT1
AMDHD1 ATP2C1 DNASE2 RFFL MVP TMEM217 ATG7 AK6 GSTA4 LGR5 NOB1 DHX8 FAM13B CIMIP2B KIAA1958 AGA CHMP4C MRPL33 ZC3H15 UBE2V2 LRRK2 ENTPD5 RTF2 MREG FOXL2NB
REST H3-3A IFIT1 TLK1 WDR31 KLHL31 ACAA2 MMAB GOT2 BANK1 RAB30 TFG HSD3B2 BLTP3A CCDC8 ATP6V1E1 RAB3GAP2 CIAO2A PDK1 RETSAT TRAPPC10 LDAH MOB4 ATG3 SGPP1
LMBR1 SLC47A1 PHYH NT5C2 RECQL GIGYF2 CNNM2 GOLM2 EPHB4 PCDHGA9 PHB1 TBC1D32 CYB5R1 ALAD PANK2 MTCH2 MRPL44 SLC30A9 CPNE3 CHMP2B GSPT2 SLC16A6 GXYLT2 KIF13B KLF17
AMPD3 CCDC25 SMG8 CCN3 DENND5B AOX1 UBE2D1 PPP3CA CARD6 ERN1 TBC1D19 EIF4A3 HFE LRPPRC ACOT2 ACO2 CRAT EMB PABIR1 VCAN DBT FBP1 PHAX KLHL15 LRRN3
SLC35F5 USP25 RTL8B TRIP12 LACC1 AHCYL1 FERMT1 GTF2E2 DSTYK ATP6V1H CHID1 RHOBTB3 HACD3 COQ7 APOBEC3C UHMK1 NKRF LYRM2 IGF2R PEX19 TBC1D8B AFG1L PDZRN3 SPCS1 RRAGA
DERA SLC52A2 NUDT6 CCN5 FAM8A1 TIGD6 SUCLA2 CAB39 STAR SAMM50 LARP1 MEGF9 LDLR MAP3K20 ETFRF1 AZIN1 TMEM106B SF3B5 FAM222A GATB NTPCR ECPAS CASP9 PLPP6 PAAF1
DENND10 ZHX3 ZDHHC3 RP2 SRPRB HS3ST3A1 LAMP5 BCKDHA NAA35 TM7SF3 FBXW2 HEATR5B ODC1 NAXD PGM1 PECR TMED8 OSBP PI4K2A VDR SERPINB6 ZNF385A GOLGA5 CLTC SYNC
UFL1 NTMT1 BPNT1 INTS13 HUWE1 CAAP1 ATXN1L USP8 MAN2A1 BAMBI ACAT1 BMP2K SNX18 SEPTIN6 TMEM70 ILF2 ANTXR1 ELOVL1 ACSS3 ZNF45 MRPS18C SDSL PCYOX1 STK16 TUSC3
APCDD1 ZNF416 MACF1 APPL2 PITPNM1 HMGCS1 ADI1 TRAPPC6B DENND4C SMC3 ATP6V1G1 BIRC6 PPAN ZYG11B MRPS30 VPS4B MRFAP1L1 ARF3 PPP1CC FGGY MKRN2 PEX1 AP2A1 GALM ALG12
COG8 GALK2 MED9 KIF13A HSPE1 PTER RNF150 VTA1 IDI1 ENAH EIF2S1 TMEM14A DEPTOR SYNJ2BP SHTN1 MR1 SNTB1 PLAA SEMA3B KLHDC8A TCAF1 ASH1L KDM5A PMPCB IQGAP2
IFT70A MKLN1 AMACR POLR1C VPS13B SDHC AUH HARBI1 SLC5A8 FBXL4 AIFM1 CAND1 COP1 NUP133 EPM2A PRKACA RPRD2 MTREX CCNY PHKA1 CYB561A3 HADHA SUCLG2 FBXO8 CBR4
SAMD9 SRP9 CHUK TAF6 SYAP1 NARS1 PCDHGA4 RNF4 CEP78 ARHGEF3 ALG10 SLC39A6 GTF2I PRRC2B NCOA4 UBR5 DDR2 TTC33 SLC35G2 MTIF2 DIP2B ANKIB1 ARPP19 NDFIP1 RNF128
GRID2IP ARB2A SYVN1 ACADSB QTMAN ISOC1 NRIP1 PTX4 TM9SF1 POLR3D ILF3 LRRC8D UBE4B NAGLU PTK2 FOXO4 CPPED1 MYZAP ZFYVE1 MAP10 KLHL27 CAPN7 EBPL NCOA1 FKBP4
ECE1 ACACA FDPS ACOX1 PPP2R1A SLC26A2 SURF6 HSPBP1 OTUD7B POLR1E USF3 VCF2 CTNND1 RRAGD HECTD1 ABCB7 GLB1L ZNF106 RAB11A MED14 CDH2 SEC16A UNKL COG6 PRORP
MAPK1 RILP UBAP1 TOR1A CCNDBP1 REEP3 KBTBD7 ARMCX2 RNF139 SLC25A40 DOHH PDK2 LRBA LDLRAD1 RAP2C PFKM SLC17A5 PRKN FBXW5 PGAM5 RTL8C METTL8 STRN DMAC2L LARP4
NAA50 ETFB GLRX5 CYSLTR2 CLCN7 SORBS2 COX7A2L TMEM252 HNRNPUL1 DDX31 SDHA ITPR2 EIF3A CCDC141 MRTO4 RETREG2 PIK3R4 ARPC5L SLC35A5 CSNK1A1 AMFR DNAAF2 ATP5F1A GLB1 ABHD6
MTX1 NUDT4 GASK1B HIPK1 LEF1 VPS41 KCNK3 AK3 TBC1D25 TNFRSF19 EMC4 XYLT1 MPHOSPH6 SGCE MICU1 EVI5 PRMT1 DDAH1 RXYLT1 ANKFY1 GPR108 RNF103 NCLN AMBRA1 ZNF185
FYCO1 BRCC3 HCCS PCDHGB5 SMIM14 UQCRQ CYP11B1 IFT70B CLU HAGH SHLD2 RBL2 TMBIM4 ZDHHC15 RAB20 ADAM9 SLC25A46 APEH SLC25A1 PAIP2 SLMAP PEX10 STIP1 SYT12 TSLIG3B
TMEM192 PPRC1 FADD ADGRV1 IFIT3 CAPN1 CCDC47 TRMT61B MRPL46 TIMM10B CTDSP2 SCARB1 FHIP2A NDN SAYSD1 LAMP2 RAB3GAP1 CCPG1 EZR FOXK1 SIAE ENOX2 SPTLC1 UBE2E3 METTL14
COPB2 HDAC7 MVD PUM1 TMLHE COX18 HMGCR DAG1 C2orf69 PGRMC1 SNAP29 CIAO2B LMBRD1 TMCC1 MPP7 NECTIN2 PRPF4 AK7 HBS1L ELAC2 CLPTM1 SLC41A2 SOAT1 TSC22D1 ZNF616
TK2 YWHAQ HNRNPA2B1 VPS26A COA4 TMEM140 ADH5 RERE SLC25A20 UMAD1 CUL5 PBX1 DDX24 DNAJC14 LANCL2 ZBED6 RPA1 ITFG1 SORT1 EPB41L5 OAT IPO4 UROD EPB41L1 ATP2B3
SPG11 CHMP3 ETFDH SLC12A2 IDE MOCOS ETAA1 SLC28A2 NDUFA5 DDO COL11A1 RASAL1 TMEM179B MMUT MED21 AP5M1 NBR1 DYNC2H1 NHERF1 KIAA1143 FAM13A NDUFC2 UBE2M NCEH1 PCCB
GMFB PPM1E ADPRS NUDT7 ARL6IP5 NHEJ1 SYS1 POLR3E ABHD2 DDX1 ACADM PNPLA8 UBE2Q2 NIPAL2 HEXIM2 PPA2 WDFY3 RAB10 PEX2 FBXO9 FDX1 C12orf75 ST6GALNAC5 MED29 CCNK
SLC5A7 SKAP2 MTFR1 RAG1 LCLAT1 UBE3C TIMM50 BRAP AQR ALG8 USP30 FOXL2 RSRC1 PRKDC NUDC CYP11A1 C1RL ZFP91 COXFA4 TOMM5 HEBP1 GYS1 DIO2 PPP6C LARP4B
DLAT SQSTM1 CIAPIN1 IFRD2 TGFBRAP1 ALDH9A1 RMDN2 ADK PPP4R3B RGS9 SMURF1 ADAM21 DLD VANGL1 LPCAT2 SUMO1 IDH3A UBE3A CDK2AP2 RDH14 GLCE ACVR2B EPB41L4B ANO4 C17orf75
STRBP SHOC1 MRPS10 AGMAT IMPACT FAM120A ALDH3A2 CACNA1H PHLPP1 APP CYP19A1 IKBKG SCFD2 PPM1A DNAJC11 C6orf89 CAPZA2 RBM43 SEL1L EBP ZDHHC4 TFE3 CADM4 GUF1 FH
AAR2 MICU2 EBAG9 PROB1 CENPN ANXA4 SGPP2 HSD17B11 COQ2 CMC2 ACSF2 BORCS7 KDM3B CDK8 GOT1 ALG11 THRA FADS1 CLP1 CAT CPSF3 BMP4 SMYD3 TBK1 RNLS
JKAMP MTM1 KCTD18 EML2 DLST FASTKD5 PRDX3 KHK TRAP1 MAGED1 LRRC8E RAB31 TAF13 TMX1 BCL2L13 GPS2 UBAP2 FOXK2 SYTL2 PHRF1 CPT2 FLVCR1 HADH DERL2 PIK3IP1
MBNL3 DPH2 JPT1 RORB BSPRY EPHX2 TSPAN31 AP3M1 ATXN10 FECH ABRAXAS1 CLINT1 IQGAP1 MRPL50 LLGL1 TPGS2 KLF13 GRINA ARHGEF12 EIF3C COMT TPP1 SF3A1 DPP8 GHITM
TTLL1 CCDC6 NOL10 G6PC3 PNMA8A MRPL49 EEF1AKMT4 MRPS18B LRRC59 SERAC1 ANGPTL1 ARFGEF2 SYNPO MRPS35 PEX7 CCDC127 ALKBH4 TRAM1L1 PIK3CB NIPSNAP2 IFT74 PALMD GRSF1 SIN3A SERINC3
CNOT1 SEC63 ASXL2 UBE2H CYP21A2 VRK2 POLR3GL SPG21 SEC24C GNB1 RNF20 ZBTB14 MAPRE2 CFAP126 PDGFD FTO MCFD2 AFTPH IRF6 MT3 SH3BP5 SACM1L TTC8 SLC29A1 VPS11
NDUFA11 OARD1 GPAM NANP QPCT UST METTL13 ATMIN SPAST TLCD4 ACOT4 NF1 GSR SLF2 MRPS2 BKGD TMEM220 EHD1 CREG1 KLC2 PABPN1L RSF1 ETNK2 FEZ2 MRAS
NBN ZBTB44 GNG12 TPI1 DCAF12 OS9 CLDN16 TRIM6 DMGDH RUFY1 NDUFA6 TMEM147 EFL1 MGST1 NDC1 SLC16A7 TAX1BP1 NAA25 USP13 STN1 CDS2 MXRA5 CLIP1 DYNC1LI2 SLITRK4
BLTP3B JAK1 PARP1 GNL2 FBXL5 BROX CLNS1A ACYP2 ALAS1 MT2A PSAP NDUFS1 GCAT FRYL HADHB SLC1A4 PFKFB2 CADM1 MFSD6 RAB1B MTCL2 SAR1B GTF3C4 RBM8A MTUS1
ECHDC3 ARFGEF1 SLC35E3 LTN1 TFB2M KLHL4 RAD21 RSPH3 VAPB CHST6 KICS2 MTMR14 ATPAF1 NELFE MYO1D MINDY1 AIMP2 SLC9A6 HSD17B4 BLOC1S5 DHCR7 DYNC1I2 JADE2 DDX28 STRADB
HS1BP3 NOP16 PPP2R5E FBH1 ERC1 NEK7 MBTPS2 DPM1 KBTBD4 TMEM150C ALDOA ATP6V1C1 SLC7A6OS HTR4 GPR75 ACY1 ARMC1 MRAP TATDN3 CHSY1 SRSF9 GBP7 HMG20A MAP2K4 KPNA6
TMEM245 CTBS SLC31A2 RTF1 ZNF677 TBC1D5 GFOD2 ITSN2 ZRANB3 SLC9D1 SUOX PHACTR4 SERPINA5 TUBA4A ITSN1 SRA1 VAT1 AKAP19 KDM4D COPG2 CHP1 FBXL17 RTN3 ZNF770 ADAM22
CCDC134 NGEF IFFO2 RNF141 EFHD2 AFF3 RAB22A EPHA4 YWHAB TIMM8B ABCA8 EMC6 MTMR6 CHCHD3 CAP2 ASB8 COX15 CRIPT SLC25A23 NQO1 SLC27A2 RAB11FIP1 PTPRH XRCC5 ELOVL5
UQCRC2 VMA21 LUZP2 EXOSC7 UGCG TP53RK MDH2 CRYBG3 AZI2 DPYD NDST1 USP33 ATP5PB IGSF11 LEO1 TEX264 NDRG3 PRKAR2A TBC1D15 NUDT9 NR0B1 PCCA KLHL11 RAB7A STARD4
ARSK ARFGAP3 CS HBP1 RAB29 FKBP1A ALDH1A2 MCCC1 HLF DDRGK1 MOCS3 POLE4 CDC42 ECH1 MIMS1 YWHAZ HACD4 FITM2 RBBP4 SCO1 TM7SF2 SCD5 GATAD2A GM2A KIAA1671
PLB1 PRKAG1 CLN3 ADAMTSL1 L2HGDH JADE3 SDHB STRAP GJA1 SLC1A2 SHF AQP2 TBC1D14 PTPMT1 GLS NIPAL3 ZFP64 KIAA0232 APH1B ME1 DPYS DIS3L PIP4K2C SELENOK PDHB
UBXN8 TMOD1 CMAS CTNNAL1 MARCHF5 AGBL5 NPTX1 TOM1L1 ZSWIM5 DTWD2 MCOLN3 GMPS COX11 ARL2BP HSPA9 ZNF711 SULT2A1 ACADS SELENOS REXO1 PLBD2 CCM2 SDHD CLCN3 TMEM69
KHDRBS2 PIGF CNN3 PDCD6IP DDX46 YIPF5 BCAS3 PSAT1 ASB4 TNPO3 LMTK2 METTL1 PFDN2 BTF3L4 NAPA FARSA VEGFA VPS35 ALKBH5 HACD2 ALDH2 LPCAT3 UBR3 STXBP5L TMEM14B
PEPD HPCAL1 HEXB QPRT PARP4 CIPC G3BP2 NAT10 PRLR VPS35L XYLB XRCC4 SMG6 SS18 CABP7 ARMH4 USP6NL DCAF10 PKM CMBL ILRUN PSMD12 VWA8 TRAPPC11 BYSL
SMAP1 EID1 TARS1 RNF144A FBXO36 RNF26 PEX3 TSPAN6 COL4A3 PXK MED25 NSMCE2 XKRX DPY19L4 DRG1 MORF4L2 TINF2 TMEM184C SEC61B ECI2 TEX261 HSP90B1 POMP FOCAD ACTL6A
KBTBD11 RAP1GAP HERC1 INSIG1 LIPE FBXW11 POLR3B CERS2 HPS5 RBBP9 GPI SLC12A6 RBBP5 EIF3J LLPH YTHDF2 ZCRB1 RNF14 FBXL14 MTSS1 TMEM209 ALPL NBPF1 WDR77 SLC51A
MBOAT1 VPS52 EXOC6 GLMP TRAPPC8 AMN1 EHD2 INHA HGS PTGR1 FBXO21 NIPSNAP1 PTPN11 PDE2A PUF60 DACH1 NDUFV1 SEC24B EXOSC4 IBA57 THUMPD1 VPS51 AKR1C3 FBXO11 CCDC38
AP1G1 AGGF1 STAG2 MRPL4 ENTPD7 ABCF3 ZNF430 COPS4 OGFOD1 IFI27L1 AVL9 HIBADH EML5 ZNF407 SYBU RUVBL2 DCAF1 PPP2CA SLC4A1AP USP22 SCCPDH NLGN3 HERC3 EIF5A HLCS
POLR2B SLC41A3 TMCO6 AKR7A2 KDM4A NDFIP2 LANCL1 MAPK4 DNER TRAK2 ARNT CDC5L TFRC GLOD4 CHN1 SARAF FNIP1 FOXRED2 PRKAB2 VEPH1 MT1F UBE4A CCT2 BOP1 CCDC28A
LGALS3BP CFL2 SLC33A1 TOR1AIP1 CASK GSK3B LYPLAL1 NUDT12 ATP6V1A FUCA2 MYO6 TMEM37 PTPRG OCRL FBXO10 SNAP23 PCDHGC3 ARL8B MKRN1 FUBP3 TFAM TCP11L2 PLD5 CALN1 GRPEL1
ZXDA MRPL19 TSPYL1 CPSF2 SLC25A39 GNS PI4K2B TMOD3 GBE1 ZDHHC19 RAF1 FLRT2 NGLY1 COQ6 CUL2 MARCHF8 NDNF PSEN1 MID2 ZNF827 SLC39A1 ITGA5 ATP5F1B DHFR2 ST3GAL4
NCOA2 HPS3 CHCHD2 BRMS1L DMXL1 BCKDHB YIPF3 MAOB ALDH5A1 BPHL SLC25A24 DECR1 SLC46A3 PTGR2 TPST2 ALG14 MEGF10 CKAP5 EIF2AK1 POR PSMC1 PERP CYP17A1 NCSTN AP2B1
DMAP1 C8orf33 PGRMC2 CMTM4 ABCB1 OGDH ZNF689 MAPKAP1 REEP5 DDR1 PLEKHM3 CCDC107 SNAPIN TLCD2 MNAT1 CDK4 BBS12 BTD CIT PLS1 SLC66A3 AGO1 USO1 CHM TMEM64
MRTFB HSP90AB1 EAPP TST PLEK2 CCBE1 ERLIN2 ORC3 QNG1 DNAJC15 DCDC2 XPC RALBP1 CYB5A ANKRA2 TM9SF2 UBE3B PCDHGB4 RIMOC1 KAT5 ATAD3A PIGT KLF11 VAMP7 NDUFAF1
NHLRC1 SNX6 WWOX ATP10A MCCC2 EPS15 TMT1A ERP29 NR1H4 KCNA4 TXNRD2 FGD6 PTS PDSS2 DYNC1H1 RANBP9 SEC23A GSKIP PCDHGA12 PNP SLC7A1 ARHGAP5 TBC1D9B HEATR5A ACBD5
GK DNAJC13 AMHR2 ZNF275 C3 FUCA1 TIGD2 RXRA PEG3 MIA2 PAIP1 AVPR1A BBX NFE2L1 HS2ST1 WNT4 PRPF8 KLHL2 TMX4 SMIM30 TADA1 PIGO DENND2B CYB5R3 CREM
GNAQ FIP1L1 NSFL1C CLDN2 NUDCD2 NUBPL TRIQK RAPGEF1 SPIRE1 RPTOR STARD7 DNAJB2 SPMIP5 SLIT2 C5orf15 EFR3A GADD45GIP1 ZC3HAV1 FRRS1 HIPK2 VTN DHX32 BABAM2 M6PR ZC3H14
PRDX4 PLEKHB2 DYM HSD17B7 ECHS1 BHLHE41 PIGC GTF2H5 STAG1 PPP2R5D DHRS7B MRPS14 SLC40A1 TFDP2 RHOT1 GSTZ1 ABCA1 SNX7 ABCD1 KCTD3 NAE1 RBM47 GRAMD4 NTM APOOL
HDHD2 OSBPL9 PORCN OSBPL1A MSI2 PPM1L UGT1A7 NEK4 VPS39 ETFA TMEM14C SLC16A2 PBLD SCPEP1 GRAMD1B SATL1 ZNF672 SIGMAR1 CFAP263 B3GALT4 NIF3L1 RPN2 GBP2 DARS2 AGL
DESI1 PPP2R3A URI1 JAGN1 CARHSP1 LCMT2 USP9X SNX14 PRKCA FAXDC2 DNAH11 NPEPPS JMJD8 WBP4 DCAF6 NARS2 ALDH7A1 RANGAP1 PALS1 USP32 KLHDC2 CTU2 ATP4A EP300 LACTB2
GET3 PUS1 PRDM5 SNX2 ST6GALNAC2 SRXN1 KLHL26 SIL1 EPB41 CCT8 CITED2 FGF12 KCNJ5 RRM1 USP34 CMKLR2 CHD4 RCBTB1 TECR PPP6R1 MT1A LRP10 TRPM7 LRRC42 ATIC
SLC24A1 AKR1B1 ACAT2 TRIM23 AHSA1 SECISBP2L LRRC73 RFC1 TMBIM6 TEX2 TUBB4A CES2 AP3B1 PINK1 STAM2 ANO5 DNAJA2 SLC25A19 TMEM38B SLC39A9 TMEM38A CDH12 FMO5 HSPD1 DHTKD1
MFAP1 DHX40 SUCLG1 TFIP11 SLC35B2 TMEM186 TMEM116 ACSL3 C12orf60 MPPE1 KLHDC10 WDFY1 NKAIN1 VIRMA DTD2 GBA1 CNST SLC6A9 RDX LDAF1 MIGA1 PCBP1 VDAC1 MACO1 MARS1
USP46 PSMD7 COA7 UQCC4 TSPAN7 CHPT1 MTMR12 PHKB UBE2B CUL3 NUBP1 ZMPSTE24 CCDC170 UNC50 GTPBP4 TMEM45A ATP5MG CHURC1 VAPA TESK1 VPS13D FAHD1 SLC50A1 ELF1 ARL6IP1
COQ8A SOS2 APPBP2 TSNAX FBXL18 IARS2 GDE1 FAM50B RAB5C CLTCL1 CTR9 CHST4 EMC3 HSPA4L PMPCA UPRT CSNK2A1 RNF123 PI4KA OPTN AS3MT MED12 DDB1 RTN4 COBLL1
STAM DNASE1L1 TMEM50A CBX3 RPL7L1 EIF6 ZBTB33 CLPX CSDE1 MCOLN1 WARS2 NNT PLCD3 TUBB4B ZNF836 EPDR1 CYP2U1 ARHGAP35 SNX12 WDR7 PYGB PIGK ARF1 DHRS7 LACTB
MTA3 VPS13C ALDH1L1 YRDC AHCYL2 SCP2 HTT FOXN3 NOMO2 MAP3K5 AGFG2 MSMO1 LNX2 ONECUT2 MITF ACTN4 NAT9 ASPH PIK3R2 ATF5 COG2 GOLGA7 FCF1 PGGT1B PEX11A
EPHX1 METAP2 FTSJ1 ACOT1 ATP1A1 MTHFD1 MC2R ITPRIPL2 LARS2 PLEKHA5 SEC14L1 IFIT2 MCF2 ZNF189 CLYBL UTP25 DGAT1 EEA1 FAM168B USP19 PRMT6 SNU13 CCDC33 OAZ1 LEPROT
ATP7A GET1 DSP MOSPD3 TMEM131 WASHC5 FAABTP IRF2BPL CTXND1 IFT56 SUMF1 LMBRD2 NELFCD CTSD AADAC RANBP3 STK17A MED1 TXNRD1 RALGAPB BAZ1B PPL ZBTB6 CDK5RAP2 PRKD3
PPCS TAPBP KIFBP CPEB4 PARP11 KTN1 UBA3 BLTP2 LGR4 HCFC2 SNX1 MGST3 MRPS16 MRPS9 ARL14EP PHLDA1 TRIM34 BNIP1 TBC1D23 HAUS2 GCLC PIK3C3 WDR70 HSDL2 ZPR1
CDC73 BZW1 RAD50 DUSP16 EXOC4 OSGEPL1 HNRNPAB RTL6 SEC24A CYP51A1 TENM3 DNAJB9 TMCO1 IPO9 RRP12 WBP1L IVD CCND3 INSYN2B TMEM120A BECN1 NT5DC1 PLIN3

Gene class: Adrenal gland - Adrenal cortex cells (cell type enriched in tissue)
